Sezary's disease
Caenorhabditis elegans, Alliance of Genome Resources disease annotations

A form of cutaneous T-cell lymphoma manifested by generalized exfoliative ERYTHRODERMA; PRURITUS; peripheral lymphadenopathy, and abnormal hyperchromatic mononuclear (cerebriform) cells in the skin, LYMPH NODES, and peripheral blood (Sezary cells).

Identifier: DOID:8541
Synonyms: Sezary's lymphoma; Sezary disease; Sezary erythroderma; Sezary Lymphoma; Sezary syndrome
Parent terms: is a primary cutaneous T-cell non-Hodgkin lymphoma
Evidence codes: IEA electronic annotation

Associated genes (1):
- sta-1 (Signal transducer and activator of transcription 1): marker via orthology, IEA based on STAT4 (Hsa)
